Organism: Homo sapiens
Source: miEAA, miRTarBase mature

microRNAs (1):
hsa-miR-335-5p

microRNA set: DEFA4
